RARB (retinoic acid receptor beta)
Homo sapiens, TransmiR v3, ChIP-seq

Level 1: binding at a predicted promoter (6):
hsa-mir-12136, hsa-mir-4485, hsa-mir-5087, hsa-mir-6730, hsa-mir-3193, hsa-mir-5188

Level 2: binding at a promoter supported by high-throughput data (1):
hsa-mir-612
